Organism: Homo sapiens
Source: Rat Genome Database disease ontology annotations
Evidence codes: IAGP association of genotype and phenotype

Genes annotated directly (1):
- NDUFS6 (NADH:ubiquinone oxidoreductase subunit S6): IAGP from ClinVar; IAGP from OMIM; IAGP from ClinVar PMID:15372108; 4 more

Disease: nuclear type mitochondrial complex I deficiency 9
A nuclear type mitochondrial complex I deficiency that has material basis in homozygous or compound heterozygous mutation in the NDUFS6 gene on chromosome 5p15.33.
Identifier: DOID:0112073
Synonyms: MC1DN9; NDUFS6-RELATED CONDITION
Parent terms: is a autosomal recessive disease; is a nuclear type mitochondrial complex I deficiency
